Organism: Mus musculus
Source: Alliance of Genome Resources disease annotations
Evidence codes: IEA electronic annotation

Associated genes (1):
- Gpc4 (glypican 4): implicated via orthology, IEA based on GPC4 (Hsa)

Disease: Keipert syndrome
A syndrome characterized by craniofacial and digital abnormalities, mild to severe congenital sensorineural hearing loss, and variable learning difficulties that has material basis in hemizygous mutation in the GPC4 gene on chromosome Xq26.2.
Identifier: DOID:0111842
Synonyms: GPC4-RELATED CONDITION; KPTS; nasodigitoacoustic syndrome
Parent terms: is a X-linked recessive disease; is a syndrome; is a Lower Extremity Deformities, Congenital; is a Deafness
